# protein localization to outer membrane

Organism: Pseudomonas aeruginosa PAO1
Source: Gene Ontology annotations
Aspect: biological process
Evidence codes: IBA biological aspect of ancestor; IDA direct assay; IEA electronic annotation; ISS sequence or structural similarity

A process in which a protein is transported to, or maintained in, a specific location the cell outer membrane.

Genes annotated directly (5):
- PA0073 (ABC transporter ATP-binding protein): involved in, IBA
- PA2543 (hypothetical protein): involved in, ISS
- PA2986 (hypothetical protein): involved in, IDA PMID:17350955
- PA2987 (lipoprotein-releasing system ABC transporter ATP-binding protein): involved in, IDA PMID:17350955; IBA; IEA
- PA4668 (molecular chaperone LolB): involved in, IDA PMID:17350955

Identifier: GO:0089705
Parent terms: is a protein localization to extracellular region; is a protein localization to membrane
